microRNA set: GO0034391 regulation of smooth muscle cell apoptotic process
Species: Mus musculus
Database: miEAA, miRWalk GO mature

microRNAs (8):
- mmu-miR-93-5p
- mmu-miR-199a-5p
- mmu-miR-195a-5p
- mmu-miR-449a-5p
- mmu-miR-34a-5p
- mmu-miR-24-3p
- mmu-miR-7b-5p
- mmu-miR-9-5p
